Organism: Homo sapiens
Source: miEAA, TransmiR Transcription factors precursor

microRNAs (98):
hsa-mir-10396a, hsa-mir-10399, hsa-mir-103a-1, hsa-mir-11401, hsa-mir-1200, hsa-mir-1205, hsa-mir-1207, hsa-mir-12136, hsa-mir-1238, hsa-mir-1248, hsa-mir-1288, hsa-mir-1302-5, hsa-mir-144, hsa-mir-188, hsa-mir-194-1, hsa-mir-21, hsa-mir-215, hsa-mir-30a, hsa-mir-3115, hsa-mir-3128, hsa-mir-3160-1, hsa-mir-3193, hsa-mir-362, hsa-mir-3648-2, hsa-mir-3675,
hsa-mir-3680-1, hsa-mir-3680-2, hsa-mir-3945, hsa-mir-3978, hsa-mir-4252, hsa-mir-4256, hsa-mir-4257, hsa-mir-4289, hsa-mir-4441, hsa-mir-4484, hsa-mir-4485, hsa-mir-4504, hsa-mir-4507, hsa-mir-451a, hsa-mir-4524a, hsa-mir-4537, hsa-mir-4538, hsa-mir-4539, hsa-mir-4658, hsa-mir-4678, hsa-mir-4706, hsa-mir-4729, hsa-mir-4732, hsa-mir-4766, hsa-mir-4803,
hsa-mir-486-1, hsa-mir-500a, hsa-mir-500b, hsa-mir-501, hsa-mir-502, hsa-mir-5087, hsa-mir-5089, hsa-mir-5194, hsa-mir-532, hsa-mir-548aa-2, hsa-mir-5684, hsa-mir-5695, hsa-mir-5698, hsa-mir-6077, hsa-mir-6079, hsa-mir-6083, hsa-mir-6132, hsa-mir-624, hsa-mir-626, hsa-mir-648, hsa-mir-6504, hsa-mir-6513, hsa-mir-652, hsa-mir-660, hsa-mir-6719,
hsa-mir-6729, hsa-mir-6741, hsa-mir-6766, hsa-mir-6771, hsa-mir-6794, hsa-mir-6802, hsa-mir-6803, hsa-mir-6804, hsa-mir-6808, hsa-mir-6816, hsa-mir-6859-1, hsa-mir-6859-3, hsa-mir-6878, hsa-mir-7-3, hsa-mir-760, hsa-mir-761, hsa-mir-7848, hsa-mir-7849, hsa-mir-7854, hsa-mir-8072, hsa-mir-8075, hsa-mir-92b, hsa-mir-937

microRNA set: STAT5A
